Disease: Laminin subunit alpha 2-related congenital muscular dystrophy
Species: Homo sapiens
Database: Orphanet rare diseases and associated genes
Description: A rare congenital muscular dystrophy characterized by severe hypotonia, muscle weakness and muscle wasting presenting at birth or during infancy, poor spontaneous movements and contractures of the large joints. Patients have poor motor development leading to feeding and respiratory issues.
Identifier: ORPHA:258
Parent terms: is a Congenital muscular dystrophy; is a Laminin subunit alpha 2-related muscular dystrophy; is a Rare syndromic intellectual disability without multiple congenital anomalies/dysmorphic syndrome

Associated genes (1):
- LAMA2 (laminin subunit alpha 2): disease-causing germline mutation(s), PMID:24223650 PMID:22675738
